Organism: Drosophila melanogaster
Source: Gene Ontology annotations
Aspect: molecular function
Evidence codes: IBA biological aspect of ancestor; IDA direct assay; IEA electronic annotation; IMP mutant phenotype; ISS sequence or structural similarity; TAS traceable author statement

Genes annotated directly (55):
- alpha-Spec (alpha Spectrin): enables, IDA PMID:11076973; IEA
- apolpp (apolipophorin): enables, IDA PMID:11076973
- asp (abnormal spindle): enables, IDA PMID:10073938; IDA PMID:9151690
- awd (abnormal wing discs): enables, IDA PMID:2175255
- beta-Spec (beta Spectrin): enables, IDA PMID:11076973; IEA
- bif (bifocal): enables, IDA PMID:11076973; IBA
- capu (cappuccino): enables, IMP PMID:16518391; IDA PMID:24362037; IEA
- Cep135 (Centrosomal protein 135kDa): enables, IDA PMID:22898782
- CG10137 (uncharacterized protein): enables, IDA (part of centriole elongation) PMID:37729913
- CG10845 (uncharacterized protein): enables, ISS
- CG11584 (uncharacterized protein): enables, ISS
- CG13032 (uncharacterized protein): enables, ISS PMID:40492112
- CG14535 (uncharacterized protein): enables, IEA; ISS; IBA
- chb (chromosome bows): enables, IDA PMID:10747094; IDA PMID:10899121; IBA
- CLIP-190 (Cytoplasmic linker protein 190): enables, IDA PMID:11076973; IDA PMID:9472041
- corn (cornetto): enables, IDA PMID:11707517
- cos (costa): enables, IDA PMID:9244298; IEA; IBA
- Cp190 (Centrosomal protein 190kD): enables, IDA PMID:14996941; IDA PMID:26649574; IDA PMID:8491775
- DCTN1-p150 (Dynactin 1, p150 subunit): enables, IDA PMID:22542187
- DCX-EMAP (Doublecortin-domain-containing echinoderm-microtubule-associated protein): enables, IDA PMID:20975667; IBA; IEA
- dgt2 (dim gamma-tubulin 2): enables, IDA PMID:19289792
- Eb1 (Eb1): enables, TAS PMID:12867052; IEA
- eEF1gamma (eukaryotic translation elongation factor 1 gamma): enables, IDA PMID:24163433
- Efa6 (Exchange factor for Arf 6): enables, IDA PMID:31718774
- ens (ensconsin): enables, IDA PMID:19081075
- futsch (futsch): enables, IDA PMID:10839355; IDA PMID:10839356; IEA; IBA
- hook (hook): enables, IDA PMID:11238449; IEA; IBA
- Incenp (Inner centromere protein): enables, IDA PMID:11352945
- jar (jaguar): enables, IDA PMID:9472041
- Jupiter (jupiter): enables, IDA PMID:16518797
- Kebab (Kinetochore and EB1 associated basic protein): enables, IDA PMID:21912673
- Khc (Kinesin heavy chain): enables, IDA PMID:8095324; IEA; IBA
- Klp3A (Kinesin-like protein at 3A): enables, IDA PMID:11076973; IDA PMID:14528012; IEA
- Klp61F (Kinesin-like protein at 61F): enables, IDA PMID:8589456; IEA
- kst (karst): enables, IDA PMID:11076973
- lva (lava lamp): enables, IDA PMID:11076973
- Map60 (Microtubule-associated protein 60): enables, IDA PMID:1372522
- mars (mars): enables, IDA PMID:23593258; IBA
- mei-38 (meiotic 38): enables, IDA PMID:22140519
- Mink (Mitotic spindle and nuclear protein): enables, IDA PMID:23893837; IBA
- Mnat9 (microtubule-associated Nat9): enables, IDA PMID:33479178
- Moe (Moesin): enables, IMP PMID:23857773
- Nin (Ninein): enables, IDA PMID:27422905
- nudE (nudE): enables, IEA; ISS; IBA
- Patronin (patronin): enables, IEA; ISS PMID:19508979
- pnut (peanut): enables, IDA PMID:11076973
- pod1 (pod1 coronin): enables, IDA PMID:12948445
- scra (scraps): enables, IDA PMID:11076973
- shi (shibire): enables, IDA PMID:11076973; IBA
- shot (short stop): enables, TAS PMID:12867052; IEA
- spas (spastin): enables, IMP PMID:18202664; IDA (part of negative regulation of microtubule depolymerization) PMID:30837315; IEA
- spir (spire): enables, IMP PMID:16518391; IBA
- tacc (transforming acidic coiled-coil protein): enables, TAS PMID:12325124
- tau (tau): enables, IDA PMID:28222093; IEA; IBA
- wac (wee Augmin): enables, IDA PMID:19289792

Genes annotated directly: enables, IEA (17):
Gas8, kl-3, IFT54, kat-60L1, CG15306, ncd, CG18190, Dhc98D, kl-2, Kat60, kat80, CG2955, CG32318, CG13924, CG32371, pigs, Mst27D

Genes annotated directly: enables, IEA; IBA (24):
cana CG17816 CG7131 cmet feo Khc-73 Kif19A Kif3C Klp10A Klp31E Klp54D Klp59C Klp59D Klp64D Klp67A Klp68D Klp98A neb nod pav Sdb sofe sub unc-104

Genes annotated directly: enables, IBA (23):
CG30177, CG33286, CG42399, Drp1, msps, CG16719, toc, CG30389, CG12395, ReepA, CG5539, CG12983, Apc, CG4537, CG17122, CG13251, Opa1, CG18304, CG33287, dgt6, Girdin, Apc2, CG15373

Further genes annotated to more specific terms (12):
gammaTub23C, Grip128, Grip163, Grip75, Grip84, Grip91, Kank, Spindly, t-Grip128, t-Grip84, t-Grip91, Tbcb

GO term: microtubule binding
Binding to a microtubule, a filament composed of tubulin monomers.
Identifier: GO:0008017
Parent terms: is a tubulin binding
Child terms with annotated genes: microtubule plus-end binding (12); microtubule minus-end binding (10)
